GO term: cell migration involved in coronary angiogenesis
Species: Mus musculus
Database: Gene Ontology annotations
Description: The orderly movement of a cell from one site to another that will contribute to the formation of new blood vessels in the heart from pre-existing blood vessels.
Identifier: GO:0060981
Parent terms: is a cell migration involved in heart development; part of angiogenesis involved in coronary vascular morphogenesis
Aspect: biological process
Evidence codes: IMP mutant phenotype

Genes annotated directly (1):
- Pdgfrb (platelet derived growth factor receptor, beta polypeptide): involved in, IMP PMID:14624252
